GO term: regulation of telomere maintenance via telomere lengthening
Species: Sus scrofa
Database: Gene Ontology annotations
Description: Any process that modulates the frequency, rate or extent of telomere maintenance via telomere lengthening.
Identifier: GO:1904356
Parent terms: is a regulation of telomere maintenance
Regulates: regulates telomere maintenance via telomere lengthening
Child terms with annotated genes: regulation of telomere maintenance via telomerase (19); negative regulation of telomere maintenance via telomere lengthening (18); positive regulation of telomere maintenance via telomere lengthening (8)
Aspect: biological process
Evidence codes: IBA biological aspect of ancestor; IEA electronic annotation

Genes annotated directly (1):
- TINF2 (TERF1 interacting nuclear factor 2): involved in, IBA; IEA

Further genes annotated to more specific terms (22):
ACD, ATM, CTC1, DCP2, ERCC4, FBXO4, GNL3L, HNRNPA1, LOC102165761, NAT10, PARN, PIF1, POT1, PTGES3, RTEL1, SLX4, STN1, TEN1, TERF1, TERF2, TNKS, TNKS2
